PFOCR Pathways 2023
Organism: Homo sapiens
Source: Enrichr
Each entry lists genes read from a pathway figure of a published paper.

PMC4419202 SF1: EOMES, TNFSF18, ORM1, KLF6, SERPINE1
PMC4419202 SF3: PPBP, TRP63, REL, TP53, KRT12, RELB, MDM2, TP63
PMC4420606 F8: IL32, TBK1, IRF3, TRAF1, TRAF3, TRAF2, IRF7, TLR3
PMC4420611 F5: ABCA2, TRA, LAP3, AGPS, IDS, UTY
PMC4420620 F2: IRF4, IRF3, IRF7, TYK2, JAK1
PMC3628402 F6: RPL5, RRM2, RRM1, SRSF1, MDM2
PMC4422082 F4: SRC, CDC37, ERBB2, HGF, GAB1, GRB2, VAV2
PMC4422099 F2: PHB2, PHB1, PARP1, TRAF3, MCC
PMC4422175 F7: SRC, GSK3B, IRS1, CYP7A1, EGFR
PMC4422811 F2: EGF, BAD, XIAP, BCL2, FOXO4, FOXO3, EGFR, FOXO1
PMC3228910 F2: APC, BAD, MSH2, LPA, LAT
PMC4423995 F1: RYR2, DCC, CACNA1A, PRKAR2B, CACNA1C, NFATC3, NTN1
PMC4424075 F3: STAT2, IRF9, TYK2, IFNAR1, JAK1, IFNAR2
PMC6961113 F1: MTRR, CBS, CTH, SHMT1, MTHFR, MMUT, MTR, CBL
PMC4424351 F9: TBK1, IRF3, CGAS, ULK1, AMBRA1
PMC4425275 F3: NGFR, EGF, BRAF, NGF, EGFR, RAF1
PMC4425321 F1: BDNF, BAX, GRB2, PDK1, MTOR
PMC4425997 F1: BAX, ATM, BRCA2, BID, ATR
PMC6389897 F2: VIT, CBS, BHMT, MTHFR, MET
PMC4426976 F2: RNF43, ZNRF3, LRP6, LRP5, LGR5, LGR4
PMC4427128 F1: TF, CD40, CCL12, TRF, CCL2, TFPI, ICAM1
PMC4427301 F4: NOTCH3, JAG1, JAG2, NOTCH2, HEY2, HEY1, DLL3, DLL4
PMC4427618 F2: EGF, SMAD4, USP9X, SMURF1, RICTOR, ITCH, MTOR, MIB1
PMC4427840 F4: CREB1, CD4, HGF, CREM, HRAS, CCR5
PMC4428545 F2: CD4, CD28, GRB2, CD3E, ITK
PMC4428658 F3: C5, C6, C7, C9, TCN1, C3
PMC4428674 F1: C5, KITLG, KIT, LTB, TCN1, PGD, C3
PMC4429241 F4: IL1B, AIM2, CARD9, BCL10, MRE11, IL18, RAD50
PMC5393505 F3: DDX18, NF2, SIX1, TP53, TERF1, CD247, RHOBTB1
PMC3912487 F1: APP, HDAC1, HDAC2, SPHK2, SPHK1, IGF1, BACE1
PMC4431663 F1: SOCS3, TF, SYK, STAT3, TRF, PIAS3
PMC4432002 F2: IL4, CXCL12, IL6, CCL12, TGFA, CCL2, BPI, POLI
PMC4433473 F4: RNF43, ZNRF3, APC, LRP6, LRP5, TCF4
PMC4434964 F9: NPPC, EGF, NPR2, CNP, EGFR
PMC4435535 F1: G6PC1, JAG1, FASN, STAT3, PCK1
PMC7185074 F6: EIF4B, RHEB, SLC3A2, PTEN, DEPTOR, MTOR
PMC4435618 F2: EIF4EBP1, BNIP3, TSC2, TSC1, GRB2, MTOR, FOXO3
PMC4437334 F1: DAXX, LTBR, IFNGR1, FAS, IFNG, FADD, NGF, BID
PMC4437509 F6: PER3, PER2, PER1, CRY2, CRY1, CLOCK
PMC4437509 F7: PER3, PER2, PER1, CRY2, CRY1, CLOCK
